GO term: regulation of protein monoubiquitination
Species: Rattus norvegicus
Database: Gene Ontology annotations
Description: Any process that modulates the frequency, rate or extent of protein monoubiquitination.
Identifier: GO:1902525
Synonyms: regulation of protein monoubiquitinylation; regulation of protein monoubiquitylation
Parent terms: is a regulation of protein ubiquitination
Regulates: regulates protein monoubiquitination
Child terms with annotated genes: positive regulation of protein monoubiquitination (6)
Aspect: biological process
Evidence codes: ISO sequence orthology

Genes annotated directly (1):
- Wdr48 (WD repeat domain 48): acts upstream of or within, ISO

Further genes annotated to more specific terms (6):
Birc2, Fancm, Pdcd6, Pef1, Tsg101, Ubb
